GO term: molybdopterin cofactor metabolic process
Species: Homo sapiens
Database: Gene Ontology annotations
Description: The chemical reactions and pathways involving the molybdopterin cofactor (Moco), essential for the catalytic activity of some enzymes, e.g. sulfite oxidase, xanthine dehydrogenase, and aldehyde oxidase. The cofactor consists of a mononuclear molybdenum (Mo-molybdopterin) or tungsten ion (W-molybdopterin) coordinated by one or two molybdopterin ligands.
Identifier: GO:0043545
Synonyms: Moco metabolic process; Moco metabolism; molybdopterin cofactor metabolism
Parent terms: is a organophosphate metabolic process; is a prosthetic group metabolic process
Child terms with annotated genes: Mo-molybdopterin cofactor metabolic process (6); molybdopterin cofactor biosynthetic process (6)
Aspect: biological process
Evidence codes: IBA biological aspect of ancestor; IEA electronic annotation

Genes annotated directly (1):
- MOCOS (molybdenum cofactor sulfurase): involved in, IBA; IEA

Further genes annotated to more specific terms (5):
MOCS2, NFS1, GPHN, MOCS3, MOCS1
